MP_OSTIUM_SECUNDUM_ATRIAL_SEPTAL_DEFECT
Mus musculus, MSigDB 2026.2.Mm, Mammalian Phenotype Ontology

large interatrial communication (atrial septal defect) through the center of the wall between the atria at the site of the foramen ovale and the ostium secundum

Exact source: MP:0010405

Members (12):
Sos1, Pds5b, Hey2, Ryr1, Nkx2-5, Ntf3, Dnah5, Ntrk3, Fbln1, Nipbl, Nos3, Robo1
